Organism: Macaca mulatta
Source: Gene Ontology annotations
Aspect: cellular component
Further genes annotated only to more specific terms: 724
Evidence codes: IEA electronic annotation

Genes annotated directly: located in, IEA (6):
- MYH11 (myosin heavy chain 11)
- MYH9 (myosin heavy chain 9)
- DES (desmin)
- SSNA1 (SS nuclear autoantigen 1)
- SNCA (synuclein alpha)
- ODAM (odontogenic, ameloblast associated)

GO term: supramolecular fiber
A polymer consisting of an indefinite number of protein or protein complex subunits that have polymerised to form a fiber-shaped structure.
Identifier: GO:0099512
Parent terms: is a supramolecular polymer
Child terms with annotated genes: microfibril (12); myosin filament (15); contractile muscle fiber (198); elastic fiber (34); cytoophidium (2); collagen beaded filament (6); polymeric cytoskeletal fiber (520)
